Relations of Homo sapiens USP17L5 in curated interaction databases, through Pathway Commons

USP17L5 interacts with MCM2 (BioGRID) [PMID 25963833].